# GO0010659 cardiac muscle cell apoptotic process

Organism: Mus musculus
Source: miEAA, miRWalk GO mature

microRNAs (3):
mmu-miR-425-5p, mmu-miR-7b-5p, mmu-miR-324-3p
